Curated gene-disease associations, DisGeNET
Organism: Homo sapiens
Each line gives the genes, then the name.

FAM126A -> HYPOMYELINATION AND CONGENITAL CATARACT
DARS1 -> HYPOMYELINATION WITH BRAINSTEM AND SPINAL CORD INVOLVEMENT AND LEG SPASTICITY
TBCE -> HYPOPARATHYROIDISM-RETARDATION-DYSMORPHISM SYNDROME
SLC34A3 -> HYPOPHOSPHATEMIC RICKETS WITH HYPERCALCIURIA, HEREDITARY
GJA1 -> HYPOPLASTIC LEFT HEART SYNDROME 1
NKX2-5 -> HYPOPLASTIC LEFT HEART SYNDROME 2
IGSF1 -> HYPOTHYROIDISM, CENTRAL, AND TESTICULAR ENLARGEMENT
PAX8 -> HYPOTHYROIDISM, CONGENITAL, DUE TO THYROID DYSGENESIS
TSHR -> HYPOTHYROIDISM, CONGENITAL, NONGOITROUS, 1
NKX2-5 -> HYPOTHYROIDISM, CONGENITAL, NONGOITROUS, 5 (disorder)
THRA -> HYPOTHYROIDISM, CONGENITAL, NONGOITROUS, 6
EBF3 -> HYPOTONIA, ATAXIA, AND DELAYED DEVELOPMENT SYNDROME
CTBP1 -> HYPOTONIA, ATAXIA, DEVELOPMENTAL DELAY, AND TOOTH ENAMEL DEFECT SYNDROME
CCDC174 -> HYPOTONIA, INFANTILE, WITH PSYCHOMOTOR RETARDATION
NALCN -> HYPOTONIA, INFANTILE, WITH PSYCHOMOTOR RETARDATION AND CHARACTERISTIC FACIES 1
UNC80 -> HYPOTONIA, INFANTILE, WITH PSYCHOMOTOR RETARDATION AND CHARACTERISTIC FACIES 2
TBCK -> HYPOTONIA, INFANTILE, WITH PSYCHOMOTOR RETARDATION AND CHARACTERISTIC FACIES 3
APCDD1 -> HYPOTRICHOSIS 1
SNRPE -> HYPOTRICHOSIS 11
RPL21 -> HYPOTRICHOSIS 12
KRT71 -> HYPOTRICHOSIS 13
LSS -> HYPOTRICHOSIS 14
KRT74 -> HYPOTRICHOSIS 3
DSG4 -> HYPOTRICHOSIS 6
LPAR6 -> HYPOTRICHOSIS 8
CDH3 -> HYPOTRICHOSIS, CONGENITAL, WITH JUVENILE MACULAR DYSTROPHY
SOX18 -> HYPOTRICHOSIS-LYMPHEDEMA-TELANGIECTASIA SYNDROME
CTSC -> Haim-Monk Syndrome
ARG1, SHOC2, EIF2AK4 -> Hair Diseases
BRAF, MAP2K1 -> Hairy Cell Leukemia
IGHV4-34 -> Hairy cell leukemia variant
NOTCH2 -> Hajdu-Cheney Syndrome
SELENBP1 -> Halitosis
GJA1 -> Hallermann's Syndrome
PANK2 -> Hallervorden-Spatz Syndrome
COL7A1, MMP1 -> Hallopeau-Siemens Disease
HOMER1 -> Hallucination of Body Sensation
HOMER1 -> Hallucinations
HOMER1 -> Hallucinations, Auditory
HOMER1 -> Hallucinations, Dissociative
